Organism: Drosophila melanogaster
Source: FlyBase phenotype annotations (phenotypic class, or the anatomical structure affected)

Genes whose perturbation gives this phenotype (3):
- smo (smoothened): smo<3> PMID:9187142
- Pka-C1 (Protein kinase, cAMP-dependent, catalytic subunit 1): Pka-C1<E95> PMID:9187142
- hh (hedgehog): hh<αTub84B.PB> PMID:9187141

Further genes annotated to more specific terms (1):
Ubx

Phenotype: adult abdominal segment anterior compartment
Any adult segment anterior compartment (FBbt:00111573) that is part of some abdominal segment (FBbt:00000021).
Identifier: FBbt:00111583
Parent terms: is a adult segment anterior compartment; part of adult abdominal segment
Child terms with annotated genes: adult abdominal segment 1 anterior compartment (1)
